Organism: Homo sapiens
Source: Harmonizome dataset GeneRIF Biological Term Annotations
Set type: biological term
Association: gene-biological term associations from literature-supported statements describing functions of genes
Measurement: association by literature curation

Genes (201):
SFTPC, CARD8, TNS2, CAND1, DDX23, MAPT, PLEKHG5, NOD1, PRRG4, MYO18A, VCAN, SREK1, HAVCR2, LY96, CSF2, IGF1, H4C16, CD84, LPAR1, DNM2, SH2D1A, AXL, PRRG2, ISG15, ITSN1,
LEMD1, ZNF263, ITGAV, NEDD4L, WFDC2, PTPN2, OIT3, KHSRP, CYLD, LNX1, NLRP1, ACBD3, FBXL4, CD28, EHMT2, FCER1G, TRAF2, BNIP3, MAGI2, CLINT1, KDR, MAPK8, BLID, GAB2, NOD2,
SUSD4, LAT, MFSD2B, SNRNP70, ESD, INPPL1, CFTR, MUM1, EPHA2, KDM1A, PDCD4, ARHGEF26, LGALS1, RHEB, PPARGC1A, RIPK2, OTULIN, MIR655, CC2D2A, MIR21, PHLPP1, MYD88, ERG, SORBS2, RAB9A,
JMJD6, AKT1, LCP2, FRMD6, ARRDC3, FHOD1, TFF1, PLCB3, SCRIB, REXO1, H1-4, FBN1, HIF1A, PTX3, PASK, DGAT2, STARD3, SPRED1, GOPC, NCBP2, PTEN, ANKS1A, HIF1AN, SREK1IP1, PTPRC,
IGF2BP3, TCERG1, UNC5CL, BAX, KDM4A, PLXNB1, NLGN1, MIR134, APOE, KDM4B, PALS1, LPAR2, TMED1, MFSD2A, KDM6A, ATXN3, INPP5D, TNFRSF12A, ROPN1, RCHY1, IRS1, SIGLEC7, SAMHD1, COMMD1, RHOA,
PTPN12, PTPN6, MTOR, TDRD1, IL33, CDCP1, SKP1, UGGT1, ITSN2, CTIF, NCBP1, MAGI1, SFMBT1, AKAP3, MYSM1, EGF, COL28A1, ZNF274, PIH1D1, MIR155, PDZK1, VSIG4, SRPK2, SPRED2, ITGB5,
LARGE1, KMT2C, CMTM5, NSD1, SST, SGSM2, PRDM1, PRPF40A, OTUD1, MIR487B, RELA, ITM2B, ENG, CXCL12, NPHS1, INS, SPINT3, GSK3B, UBC, CABYR, ESR1, CARNS1, ABHD11, ZBTB38, CASP8,
ARID5A, PCBP1, HBEGF, CBL, WWOX, GNG13, TMED10, ACBD5, SIRPA, TRIM28, H3C14, CD248, KDM2A, EZR, GABARAPL2, TIRAP, SETDB1, GNA13, ALL1, SETD7, PNPLA3, PAXIP1, LRRFIP1, DLG1, HERC2,
TRAF6

Gene list: domaincontaining
